Disease: mitochondrial DNA depletion syndrome 5
Species: Saccharomyces cerevisiae S288C
Database: Alliance of Genome Resources disease annotations
Description: A mitochondrial DNA depletion syndrome that is characterized by infantile onset of hypotonia, progressive neurologic deterioration, a hyperkinetic-dystonic movement disorder, external ophthalmoplegia, deafness, and variable renal tubular dysfunction, and has material basis in autosomal recessive inheritance of homozygous or compound heterozygous mutation in the beta subunit of the succinate-CoA ligase gene on chromosome 13q14.
Identifier: DOID:0080124
Synonyms: mitochondrial DNA depletion syndrome 5 (encephalomyopathic with or without methylmalonic aciduria); MITOCHONDRIAL DNA DEPLETION SYNDROME, ENCEPHALOMYOPATHIC FORM WITH METHYLMALONIC ACIDURIA; mitochondrial DNA depletion syndrome, encephalomyopathic form, with methylmalonic aciduria, autosomal recessive; mitochondrial DNA depletion syndrome, encephalomyopathic form, with or without methylmalonic aciduria, autosomal recessive, SUCLA2-related; MTDPS5; SUCLA2-RELATED CONDITION
Parent terms: is a autosomal recessive disease; is a mitochondrial DNA depletion syndrome; is a mitochondrial encephalomyopathy; is a amino acid metabolic disorder
Evidence codes: IEA electronic annotation

Associated genes (1):
- LSC2 (succinate--CoA ligase (GDP-forming) subunit beta): implicated via orthology, IEA based on SUCLA2 (Hsa), Sucla2 (Mmu)
